INTAC complex
Gallus gallus, Gene Ontology annotations

A protein complex containing Integrator and protein phosphatase 2A core enzyme (PP2A-AC) that stably associates with the C-terminus of RNA polymerase II and promotes premature RNA polymerase II transcription termination.

Identifier: GO:0160232
Synonyms: integrator-PP2A complex
Parent terms: is a nuclear protein-containing complex
Aspect: cellular component
Evidence codes: IBA biological aspect of ancestor; IEA electronic annotation; ISS sequence or structural similarity

Genes annotated directly (7):
- INTS11 (integrator complex subunit 11): part of, IEA; ISS
- PPP2CB (protein phosphatase 2 catalytic subunit beta): part of, ISS
- INTS7 (integrator complex subunit 7): part of, IBA; IEA; ISS
- INTS10 (integrator complex subunit 10): part of, IEA; ISS
- INTS2 (integrator complex subunit 2): part of, ISS
- INTS9 (integrator complex subunit 9): part of, IEA; ISS
- VWA9 (von Willebrand factor A domain containing 9): part of, ISS; IEA

Genes annotated directly: part of, IEA (8):
- INTS1 (integrator complex subunit 1)
- INTS12 (integrator complex subunit 12)
- INTS15 (integrator complex subunit 15)
- INTS3 (integrator complex subunit 3)
- INTS4 (integrator complex subunit 4)
- INTS5 (integrator complex subunit 5)
- INTS6 (integrator complex subunit 6)
- PPP2CA (protein phosphatase 2 catalytic subunit alpha)
